# G66676MI

Organism: Homo sapiens
Source: Enrichr library GlyGen Glycosylated Proteins 2022
Set type: proteins carrying a glycan
Resource: https://www.glygen.org/

Genes (13):
TNC, ATRN, CSN1S1, SULF2, ENTPD3, IDUA, ITIH4, LGALS3BP, C3, LTF, CD36, PIGR, CD14
